Transcription factor: NR3C2 (nuclear receptor subfamily 3 group C member 2)
Species: Homo sapiens
Database: ChEA3 tissue library, breast
Content: genes co-expressed with the factor in samples of this tissue

Co-expressed genes (299):
SPRY2, SPTBN1, LIMCH1, LIFR, ADGRF5, OGFRL1, SYNM, RAB8B, EPB41L2, CRIM1, RBMS2, NTRK2, PALM2AKAP2, ZNF608, KDR, MAML2, CNN3, ARHGAP29, KCTD14, KIT, FAM13A, ARHGAP42, SPRED1, ARHGEF28, NDRG2,
ZFTA, KLF12, RGL1, ADAMTS5, FMO2, SPRY1, ARID5B, DDAH1, PABIR1, SHROOM3, RCAN2, ETV1, CYP2U1, ITGA9, TACC1, TGFBR3, KLHL29, HDAC9, HOXD1, GCNT2, SORBS2, JADE1, GNG12, FERMT2, SWAP70,
CD302, TNFSF15, ID4, DOCK9, WDR35, CGNL1, PLSCR4, ERRFI1, CCDC50, ETS1, ANK2, PJA2, DOCK4, TLR4, DPYSL2, PDGFD, PROM1, CCL28, KCTD12, MAP1B, CILK1, TBC1D4, SAV1, ACSL5, PTPRM,
AXL, AC009237.17, AC009238.7, SYNJ2, DLC1, LRP6, PODXL, MSN, MRAS, UTRN, PDE1C, IGSF10, FAT4, KLF9, SNRK, HLF, LDB2, CYTH3, CLDN8, LPIN2, TRIM2, GPRC5B, PLA2R1, FZD7, SNX18,
RBPJ, ADD1, MTUS1, SEC14L1, AASS, MAMLD1, SMURF2, SASH1, PTAR1, CYYR1, GRAMD2B, PIGR, SEPTIN11, OLFML1, MERTK, LMOD1, ADCYAP1, PARD3B, CFTR, CLIC5, LOXL4, AHR, TCF12, RFTN1, NTN4,
PPP1R12B, HEG1, SLAIN1, ZNF521, SH3RF1, VEGFD, TGFBR2, RRAGD, ZDHHC2, LOC102723475, PARVA, SH3GLB1, RBMS3, MYLK, ZBTB44, ISM1, VIM, PLPP3, BIRC2, TEAD1, RP11-65B7.2, FZD1, ZEB1, MBNL2, RAPGEF2,
PIK3R1, ACO1, LPAR1, MDFIC, CCN1, PTPRB, RAPH1, CSF1, MAMDC2, TIMP3, ARHGAP31, SGCE, CEP57, ZNF423, RBFOX2, FOXN3, SH2B3, DNMBP, AK5, ZNF518B, WFDC2, ZNF699, CHL1, CAVIN1, PXDC1,
ANKRD13C, ANKRD13A, E2F7, NANOS1, ITGA1, TRAM2, HSD17B11, CX3CL1, MAGI1, DPYD, POGLUT3, FIBIN, WEE1, BHLHE41, TAGLN, MICU3, CDS2, EDNRB, SEPTIN10, ANTXR2, PDLIM5, CRYBG3, IL34, TLN1, CDC42EP3,
CD34, RP11-529A4.4, MYH9, CD99L2, ZKSCAN8, PREX2, AC098826.5, CCN2, FNIP2, MPDZ, ZNF512, ADGRL2, ECRG4, LAYN, PCNX4, APOLD1, RNF38, TIMP2, LHFPL6, QKI, ZFR, RGS7, LPP, LAMA2, RHOJ,
SELENOP, ACTA2, MUSK, RASAL2, SERINC1, SOCS5, CCDC82, SLC43A3, MAL, EGR2, SKI, CCDC69, MFAP4, IRX1, PTN, SLIT2, SMARCA2, CPED1, CFL2, FKBP7, CDCA7L, SLIT3, DCN, TEK, AQP1,
GSN, MYH11, SOSTDC1, ZNF22, ANGPTL1, ROR1, SPARCL1, PRKD3, ZNF644, YAP1, FLNC, PTPRJ, PGM5P4, MSRB3, SLC34A2, LGR4, MCFD2, NIPAL3, ENTR1P1, NUP98, MOCS1, PLCL2, NCEH1, GARRE1, PHF3,
SVEP1, FAM107B, NEURL3, RPTN, NGFR, SIK2, BBOX1, GIMAP8, JAM2, TNN, MEOX1, SCARA5, FRMD6, STARD8, STAMBPL1, TCF7L2, APAF1, NIBAN1, EFCAB14, FILIP1L, EPG5, TCN2, SACS, RECK
